Organism: Homo sapiens
Source: Enrichr library DSigDB
Set type: genes related to a drug: targets, kinase assay hits, perturbation signatures and literature links
Resource: http://tanlab.ucdenver.edu/DSigDB/DSigDBv1.0/

Genes (27):
SLC46A1, MDM4, CASP9, HIF1A, MDM2, RELA, CASP8, CYP1A2, TNFRSF10B, FOS, GSTP1, NFKB1, JAK2, CYP19A1, HEXB, NFE2L2, CASP7, AR, ESR1, IDH1, EPAS1, CASP3, H2AX, MRGPRX1, CTSB,
TDP1, CYP2C9

Gene list: pyrimethamine CTD 00006670
